# nickel cation transport

Organism: Bos taurus
Source: Gene Ontology annotations
Aspect: biological process
Evidence codes: IEA electronic annotation

The directed movement of nickel (Ni) cations into, out of or within a cell, or between cells, by means of some agent such as a transporter or pore.

Genes annotated directly (1):
- SLC41A2 (solute carrier family 41 member 2): involved in, IEA

Further genes annotated to more specific terms (2):
- LOC112441543 (natural resistance-associated macrophage protein 2-like)
- SLC11A2 (solute carrier family 11 member 2)

Identifier: GO:0015675
Parent terms: is a transition metal ion transport
Child terms with annotated genes: nickel cation transmembrane transport (2)
